ZNF721 (zinc finger protein 721)
Homo sapiens, ChEA3 tissue library, urinary

Content: genes co-expressed with the factor in samples of this tissue

Co-expressed genes (300):
CENPC, MIA3, SPICE1, ZNF197, LCORL, ZNF678, ZNF644, MYSM1, ATR, RGPD6, DNAH14, TPR, SHPRH, ALG13, ALMS1, CCDC14, CEP295, RBM41, U2SURP, CEP135, FUBP1, CCDC66, HNRNPU, CCNT2, TRMT13,
ZMYM1, THADA, ANKRD36C, NFXL1, ZGRF1, RGPD8, TTC21B, DHX36, RIF1, ORC2, VPS8, PFN1P2, PIKFYVE, ATM, CCDC18, AC026348.1, MCM9, TASOR, ANKRD36, BPTF, ZC3H11A, CEP152, CFAP44, SMARCAD1, CLASP2,
ANGEL2, TUT4, G2E3, PHF3, ZNF616, MGA, NKTR, ABCA11P, ZNF708, ICE2, ZZZ3, RANBP2, ZNF141, ZNF507, AASDH, PIBF1, ANKRD36B, CEP83, SMC5, GUF1, MTR, HNRNPH1, NOTCH2NLA, GTF3C3, DCAF16,
RAB3GAP2, ATAD2B, HEATR1, ZRANB3, REV1, ZMYM6, RAD51B, BIRC6, MYNN, RBAK, ANAPC4, ERCC6L2, RP11-33B1.1, BOD1L1, CLHC1, PMS1, AFG2A, RP11-231N9.1, ODR4, EDRF1, TAS2R64P, ARMC8, VPS13A, ZNF107, CEP290,
N4BP2, SMG1P3, WDR33, ZNF776, SRBD1, DMTF1, NBPF9, GEN1, DYNC2H1, MCPH1, PHF20L1, ZNF782, SCAF8, LRP1B, FASTKD1, USP34, S100PBP, RPL7P49, LHX4, TAS2R30, MFSD8, MARCHF7, WDR26, GIGYF2, TRNT1,
ZNF621, ZFYVE16, MTCO3P15, MAP3K2, ZNF138, DHX57, ZNF518B, ITGB3BP, GCFC2, SETD2, ZNF254, AC159540.14, ALG10B, ZNF417, SYDE2, RBM12B, THUMPD2, RBM26, ZMYM2, ZNF292, ZNF81, SCAF11, ZBTB37, GGNBP1, POLQ,
TARBP1, ZNF207, NPAT, TAS2R19, BLTP1, RP11-486G15.1, ZNF654, CEP97, NR2C1, BTBD8, RP11-454F8.2, GDAP2, PRKD3, RP11-801G16.2, MON2, CPLANE1, EFCAB7, NHLRC2, SRSF11, ZMYM4, ZNF326, GSTCD, GPATCH2L, REV3L, USP37,
SF3B1, DICER1, CEP162, CEP350, SOS1, ZRANB2, DHX15, PKN2, SMG1, RP11-1264N5.1, DCAF17, RMP64, ZNF33A, HEATR5B, AHCTF1, GCC2, ASXL2, NAPB, MTND2P26, EML4, ZNF484, AQR, TEX10, C11orf65, HELZ,
GOLGB1, SLC25A36, USP45, PGGT1B, ZNF75D, MED23, FANCM, CCDC39, EXOC8, SMC6, ZNF100, QSER1, TSLIG2, RP11-608O8.2, DNAJB14, DZIP3, SMG1P2, PRPF40A, ATRX, MTF2, ZFP62, RO60, BMS1P22, ZNF680, PIK3R4,
PTCD3, ASPM, MIS18BP1, ZNF551, USP48, BTAF1, ZBTB40, CEP68, RBM15, NAA25, CTDSPL2, GPATCH2, MTATP6P15, LARP1B, CHD1, CEP95, ATF7IP, WDR35, RLF, PCDH9, RP11-723O4.6, RP3-472M2.2, ERI2, RP3-405J10.5, CRYBG3,
RP11-453N18.1, LINS1, BAZ2B, ETAA1, TAS2R13, TRA2B, MTX3, PRP4K, RP11-351E7.2, ZNF195, NBEAL1, TSGA10, CEP128, ELK4, RP11-201O14.1, ZNF121, MTCO2P15, PTPN4, USP15, FSBP, DOP1A, ZBED6, CCDC138, TTC14, RPL17P19,
NUFIP2, SMG1P1, RP11-477E3.2, BRWD3, WDR5B, PGAP1, TRMT5, TBC1D32, RP11-553D4.2, USP24, RP11-1023L17.1, ZNF852, ALG6, ABI2, ZNG1F, ZNF35, DUTP7, SENP7, RP11-178C3.6, METTL15, ZNF594, CLOCK, MTERF1, ZNF780B, PLCH1
